Organism: Danio rerio
Source: Gene Ontology annotations
Aspect: molecular function
Evidence codes: IBA biological aspect of ancestor; IEA electronic annotation; ISS sequence or structural similarity

Genes annotated directly (3):
- si:ch73-71c20.5 (si:ch73-71c20.5): enables, IEA
- pnkd (PNKD metallo-beta-lactamase domain containing): enables, IEA
- hagh: enables, IEA; ISS; IBA

GO term: hydroxyacylglutathione hydrolase activity
Catalysis of the reaction: an S-(2-hydroxyacyl)glutathione + H2O = a 2-hydroxy carboxylate + glutathione + H+.
Identifier: GO:0004416
Parent terms: is a thiolester hydrolase activity
